GO0060235 lens induction in camera type eye
Homo sapiens, miEAA, miRWalk GO mature

microRNAs (29):
- hsa-miR-19b-3p
- hsa-miR-522-3p
- hsa-miR-26b-5p
- hsa-miR-34a-5p
- hsa-miR-21-5p
- hsa-miR-128-3p
- hsa-miR-615-3p
- hsa-miR-34b-3p
- hsa-miR-30c-5p
- hsa-miR-98-5p
- hsa-miR-126-3p
- hsa-let-7b-5p
- hsa-miR-145-5p
- hsa-miR-429
- hsa-miR-122-5p
- hsa-miR-15b-5p
- hsa-miR-324-3p
- hsa-miR-1260b
- hsa-miR-877-3p
- hsa-miR-215-5p
- hsa-miR-192-5p
- hsa-miR-101-3p
- hsa-miR-9-5p
- hsa-miR-92a-3p
- hsa-let-7e-5p
- hsa-miR-34c-5p
- hsa-miR-484
- hsa-miR-140-5p
- hsa-miR-590-3p
